# BIOCARTA_THELPER_PATHWAY

Organism: Rattus norvegicus
Source: MSigDB C2, Enrichment Map gene sets
Note: members projected from human orthologs

Genes (12):
Cd2, Cd247, Cd28, Cd3d, Cd3e, Cd3g, Cd4, Icam1, Itgal, Itgb2, Ptprc, Thy1
